Term: lung cancer
Species: Homo sapiens
Database: DISEASES (Jensen lab), knowledge channel; confidence from 1 to 5
Description: A respiratory system cancer that is located in the lung.
Identifier: DOID:1324
Synonyms: cancer of lung; cancer of the lung; lung cancers; MAP3K8-RELATED CONDITION; PPP2R1B-RELATED CONDITION; pulmonary cancer
Parent terms: is a respiratory system cancer; is a Lung Neoplasms
Child terms with annotated genes: pulmonary blastoma (1)

Genes annotated directly: confidence 5, MedlinePlus (28):
- NF1 (neurofibromin 1)
- TP53 (tumor protein p53)
- RIT1 (Ras like without CAAX 1)
- SMARCA4 (SWI/SNF related BAF chromatin remodeling complex subunit ATPase 4)
- ALK (ALK receptor tyrosine kinase)
- RET (ret proto-oncogene)
- NRG1 (neuregulin 1)
- KRAS (KRas proto-oncogene, GTPase)
- MET (MET proto-oncogene, receptor tyrosine kinase)
- PIK3CA (phosphatidylinositol-4,5-bisphosphate 3-kinase catalytic subunit alpha)
- MAP3K8 (mitogen-activated protein kinase kinase kinase 8)
- STK11 (serine/threonine kinase 11)
- MAP2K1 (mitogen-activated protein kinase kinase 1)
- IRF1 (interferon regulatory factor 1)
- RASSF1 (Ras association domain family member 1)
- DLEC1 (DLEC1 cilia and flagella associated protein)
- RB1 (RB transcriptional corepressor 1)
- KEAP1 (kelch like ECH associated protein 1)
- ERBB2 (erb-b2 receptor tyrosine kinase 2)
- DDR2 (discoidin domain receptor tyrosine kinase 2)
- BRAF (B-Raf proto-oncogene, serine/threonine kinase)
- NRAS (NRAS proto-oncogene, GTPase)
- EGFR (epidermal growth factor receptor)
- CDKN2A (cyclin dependent kinase inhibitor 2A)
- PPP2R1B (protein phosphatase 2 scaffold subunit Abeta)
- ROS1 (ROS proto-oncogene 1, receptor tyrosine kinase)
- PTEN (phosphatase and tensin homolog)
- PRKN (parkin RBR E3 ubiquitin protein ligase)

Further genes annotated to more specific terms (1):
DICER1
